Organism: Homo sapiens
Source: ChEA3 tissue library, pancreas
Content: genes co-expressed with the factor in samples of this tissue

Co-expressed genes (300):
PHETA1, USH1C, CAMSAP3, FBRSL1, DGAT1, SEMA4G, ZNF513, PGAP6, ERBB3, PKDCC, RFX1, FHIP1B, TECPR1, BAIAP2L2, RP5-1187M17.10, PLEKHA6, HIP1R, ALDH2, MYO1A, CES2, CAPN15, CARD10, SPPL2B, MGRN1, RTKN,
MVP, MYH14, MAP3K11, ARHGEF16, ATG2A, NAA60, TJP3, POLRMT, LLGL2, ATP6V0CP1, FCGRT, REXO1, BCAR1, ATP13A1, CEP170B, TRAPPC14, PLEKHG6, HID1, SLC67A1, NR1I2, FBLIM1, CAPN10, IL17RE, AMN, MARCHF9,
AOC1, MED25, FCSK, ADCK5, DGKQ, ACY3, DDX51, RNPEPL1, RAB40C, ZFPM1, EVPL, ADAT3, TPCN1, MISP, NUMA1, SRC, SPIRE2, RABEP2, ZNF316, TNRC18, CAPN5, VIL1, UBALD1, OPLAH, MINK1,
PLXNB1, CDHR5, CLCN7, REPIN1, C2CD2L, CDC42BPG, GLYCTK, TP53I13, RP5-979D14.1, ZNF205, CLIP2, KLC4, E4F1, ELMO3, MYO7B, CC2D1A, HGS, EPS8L3, PRR5, CDHR2, TRIM15, ZBTB7B, RRBP1, MED16, SMPD3,
BRAT1, PPP6R2, NHERF4, PICK1, PTPN23, SPATA2L, MROH1, PLXNB2, ULK1, EME2, DOCK6, BICRA, ATP2C2, BRF1, FASTK, CREB3L1, SLC37A1, ZNF444, PFKL, CNKSR1, ANO9, AKAP17A, DNM2, MNT, MARK2,
PACS2, LRFN4, TLE5, TM4SF5, ABHD17A, PPP1R16A, ATP13A2, SF3A2, ZFTRAF1, SIRT6, ARHGEF10L, FGFR4, SACK1E, SMARCA4, GNA11, TMEM150B, SLC35C1, TRABD, SBF1, MAP1S, TNK1, PPIL2, CCDC120, CASKIN2, GDPD5,
SGSM3, FBXL8, SIRT7, LMF2, TMEM259, SPHK2, NCOR2, ALG12, OR6L2P, ARHGEF40, OR6L1P, LRCH4, TRIM11, RASSF7, MLXIP, ZNF219, RUSF1, FBXL6, HDAC10, CSNK1G2, ZNF335, SLC38A10, ESRP2, CRTC1, MAU2,
TSC2, TLDC2, ZSWIM8, RNF43, TEPSIN, HDAC11, PWWP2B, PRR12, SLC8B1, RP11-253I19.4, EFNB1, ATN1, CYP2S1, SHROOM1, CACNB3, GAL3ST1, WDR13, TRIOBP, SETD1B, ZGPAT, KMT2B, BICDL1, DUS1L, DNAH1, HDHD3,
FOXP4, SH2B1, MMP15, ZNF213, ESRRA, FZR1, ZBTB7A, ANKRD11, STAP2, STARD10, PIK3C2B, CORO7, ABCC6, PGAP3, STK11, TESK1, PCSK4, SLC12A9, MYO15B, BTBD2, TSNARE1, PRXL2B, TRMT2A, PIGQ, IL17RC,
MAP2K7, KIFC2, ARHGAP27, ZFYVE27, SLC26A1, LZTS2, PNPLA2, ERN2, SCAMP4, ANO8, ABCC10, SIGIRR, ASL, ZACN, CTDSP1, ACAP3, ZMYND15, MIB2, RP11-359B20.1, TMUB2, CIAO3, LRSAM1, SPSB3, LRRC31, PKD1P6,
CDIPT, LPIN3, CTBP1, RP3-389A20.5, ABCA2, STXBP2, SPATA20, DDR1, IQCE, OBSL1, RHOT2, AXIN1, TAOK2, KIF13B, AP3D1, DOT1L, ENTPD8, CDC42EP1, MTMR11, PLEKHH1, RAB43, SULT1A3, ADCY6, INAVA, MIDN,
PKD1, TMEM63A, SIPA1L3, PITPNM1, AP5Z1, HSD11B2, SLC25A29, FBXL19, ACAD10, ELF3, ZNF687, ABTB1, FAAH, MYRF, GET4, RP11-759F5.1, POLM, COQ8B, MPND, CRACR2B, ZNF579, TMEM132A, SCRIB, CLASRP, ARSA

Transcription factor: HNF1A (HNF1 homeobox A)
